Gene set: MP_ABNORMAL_PANCREATIC_ISLET_CELL_APOPTOSIS
Species: Mus musculus
Database: MSigDB 2026.2.Mm, Mammalian Phenotype Ontology
Description: change in the timing or the number of pancreatic islet cells undergoing programmed cell death
Exact source: MP:0009488

Members (18):
Aldh1b1, Alx3, Bad, Cd38, Clock, Col5a3, Ddit4l, Ins2, Kcnh6, Lepr, Mpg, Pdx1, Sec61a1, Spop, Tgfbi, Trib3, Uox, Upk1a
